# hormone metabolic process

Organism: Gallus gallus
Source: Gene Ontology annotations
Aspect: biological process
Evidence codes: IEA electronic annotation; ISS sequence or structural similarity

The chemical reactions and pathways involving any hormone, naturally occurring substances secreted by specialized cells that affects the metabolism or behavior of other cells possessing functional receptors for the hormone.

Genes annotated directly (2):
- ACE (angiotensin I converting enzyme): involved in, ISS
- GHR (growth hormone receptor): involved in, IEA

Further genes annotated to more specific terms (89):
- IYD (iodotyrosine deiodinase)
- PCSK1 (proprotein convertase subtilisin/kexin type 1)
- RDH8L2 (retinol dehydrogenase 8 like 2)
- RDH8 (retinol dehydrogenase 8)
- CYP2W2 (cytochrome P450, family 2, subfamily W, polypeptide 2)
- DGAT2 (diacylglycerol O-acyltransferase 2)
- MED1 (mediator complex subunit 1)
- ENPEP (glutamyl aminopeptidase)
- ADH6 (alcohol dehydrogenase 6 (class V))
- HSD17B1 (hydroxysteroid 17-beta dehydrogenase 1)
- SLC30A8 (solute carrier family 30 member 8)
- SULT1B1 (sulfotransferase family 1B member 1)
- RPE65 (RPE65, retinoid isomerohydrolase)
- CEL (carboxyl ester lipase)
- ALDH1A1 (aldehyde dehydrogenase 1 family member A1)
- BCO1 (beta-carotene oxygenase 1)
- PRCP (prolylcarboxypeptidase)
- PCSK2 (proprotein convertase subtilisin/kexin type 2)
- CYP1A2 (cytochrome P450, family 1, subfamily A, polypeptide 2)
- DHRS11 (dehydrogenase/reductase 11)
- PLB1 (phospholipase B1)
- RDH16 (retinol dehydrogenase 16 (all-trans))
- CHST10 (carbohydrate sulfotransferase 10)
- TPO (thyroid peroxidase)
- ECE1 (endothelin converting enzyme 1)
- CYP46A1 (cytochrome P450 family 46 subfamily A member 1)
- ANPEP (alanyl aminopeptidase, membrane)
- HSD17B12 (hydroxysteroid (17-beta) dehydrogenase 12)
- DHRS3 (dehydrogenase/reductase 3)
- LOC100859726 (retinol dehydrogenase 7-like)
- YIPF5 (Yip1 domain family member 5)
- CYP11A1 (cytochrome P450 family 11 subfamily A member 1)
- A0A8V0ZWZ7
- RDH14 (retinol dehydrogenase 14 (all-trans/9-cis/11-cis))
- LOC121106449 (dehydrogenase/reductase SDR family member 9-like)
- REN (renin)
- CHST8 (carbohydrate sulfotransferase 8)
- CYP26A1 (cytochrome P450 family 26 subfamily A member 1)
- CYP1A1 (cytochrome P450, family 1, subfamily A, polypeptide 1)
- A0A8V0XJF1
- CACNA1H (calcium voltage-gated channel subunit alpha1 H)
- TTR (transthyretin)
- DIO2 (deiodinase, iodothyronine type II)
- RDH10 (retinol dehydrogenase 10 (all-trans))
- DIO3 (deiodinase, iodothyronine type III)
- ECE2 (endothelin converting enzyme 2)
- CYP27A1 (cytochrome P450 family 27 subfamily A member 1)
- PREP (prolyl endopeptidase)
- SRD5A2 (steroid 5 alpha-reductase 2)
- ADAM10 (ADAM metallopeptidase domain 10)
- CYP19A1 (cytochrome P450 family 19 subfamily A member 1)
- LRAT (lecithin retinol acyltransferase (phosphatidylcholine--retinol O-acyltransferase))
- STAR (steroidogenic acute regulatory protein)
- AANAT (aralkylamine N-acetyltransferase)
- P4HB (prolyl 4-hydroxylase subunit beta)
- DIO1 (deiodinase, iodothyronine type I)
- CYP26B1 (cytochrome P450 family 26 subfamily B member 1)
- ASMT (acetylserotonin O-methyltransferase)
- HSD17B3 (hydroxysteroid 17-beta dehydrogenase 3)
- CRYM (crystallin mu)
- CORIN (corin, serine peptidase)
- RDH11 (retinol dehydrogenase 11 (all-trans/9-cis/11-cis))
- HSD17B2 (hydroxysteroid 17-beta dehydrogenase 2)
- SPP1 (secreted phosphoprotein 1)
- FURIN (furin, paired basic amino acid cleaving enzyme)
- CYP24A1 (cytochrome P450 family 24 subfamily A member 1)
- TG (thyroglobulin)
- PCSK6 (proprotein convertase subtilisin/kexin type 6)
- LOC121106941 (estradiol 17-beta-dehydrogenase 8-like)
- CYP1B1 (cytochrome P450 family 1 subfamily B member 1)
- CYP26C1 (cytochrome P450 family 26 subfamily C member 1)
- EDNRB (endothelin receptor type B)
- CYP17A1 (cytochrome P450 family 17 subfamily A member 1)
- HSD17B10 (hydroxysteroid (17-beta) dehydrogenase 10)
- PCSK5 (proprotein convertase subtilisin/kexin type 5)
- ATP6AP2 (ATPase H+ transporting accessory protein 2)
- ADH1C (alcohol dehydrogenase 1C (class I), gamma polypeptide)
- HSD17B7 (hydroxysteroid 17-beta dehydrogenase 7)
- PNPLA4 (patatin like phospholipase domain containing 4)
- IDE (insulin degrading enzyme)
- RBP4 (retinol binding protein 4)
- ALDH1A2 (aldehyde dehydrogenase 1 family member A2)
- CTSB (cathepsin B)
- RETSAT (retinol saturase)
- DHRS7 (dehydrogenase/reductase 7)
- SCG5 (secretogranin V)
- ALDH1A3 (aldehyde dehydrogenase 1 family member A3)
- CYP1C1 (cytochrome P450 family 1 subfamily C polypeptide 1)
- CYP27C1 (cytochrome P450 family 27 subfamily C member 1)

Identifier: GO:0042445
Synonyms: hormone metabolism
Parent terms: is a metabolic process; is a regulation of hormone levels
Child terms with annotated genes: C21-steroid hormone metabolic process (12); androgen metabolic process (12); estrogen metabolic process (14); mineralocorticoid metabolic process (2); peptide hormone processing (20); melatonin metabolic process (2); thyroid hormone metabolic process (10); hormone biosynthetic process (22); hormone catabolic process (9); retinol metabolic process (25); retinoic acid metabolic process (11)
